Organism: Homo sapiens
Source: miEAA, GO Annotations indirect mature

microRNAs (369):
hsa-miR-1265, hsa-miR-6729-3p, hsa-miR-3124-3p, hsa-let-7c-5p, hsa-miR-7156-5p, hsa-miR-5006-3p, hsa-miR-8080, hsa-let-7b-5p, hsa-miR-92a-2-5p, hsa-miR-4430, hsa-miR-4657, hsa-miR-6779-5p, hsa-miR-3679-3p, hsa-miR-548au-5p, hsa-miR-3615, hsa-miR-4755-5p, hsa-miR-5190, hsa-miR-4464, hsa-miR-652-3p, hsa-miR-4695-5p, hsa-miR-506-5p, hsa-miR-6847-3p, hsa-miR-578, hsa-miR-1285-5p, hsa-miR-7110-3p,
hsa-miR-5196-5p, hsa-miR-4434, hsa-miR-378a-3p, hsa-miR-3614-5p, hsa-miR-4668-5p, hsa-miR-6889-5p, hsa-miR-548aa, hsa-miR-374b-5p, hsa-miR-7108-3p, hsa-miR-877-3p, hsa-miR-3919, hsa-miR-3650, hsa-miR-6875-3p, hsa-miR-4273, hsa-miR-1249-5p, hsa-miR-6893-5p, hsa-miR-373-5p, hsa-miR-6797-5p, hsa-miR-3652, hsa-miR-4680-3p, hsa-miR-4279, hsa-miR-378e, hsa-miR-765, hsa-miR-3690, hsa-miR-5680,
hsa-miR-194-3p, hsa-miR-6505-5p, hsa-miR-1270, hsa-miR-6514-3p, hsa-miR-548ap-5p, hsa-miR-8085, hsa-miR-6740-5p, hsa-miR-548ae-5p, hsa-miR-30d-3p, hsa-miR-6845-3p, hsa-miR-5690, hsa-miR-548j-5p, hsa-miR-548k, hsa-miR-4438, hsa-miR-5693, hsa-miR-3175, hsa-miR-30e-3p, hsa-miR-8054, hsa-miR-6513-3p, hsa-miR-1279, hsa-miR-4469, hsa-miR-548h-5p, hsa-miR-6808-5p, hsa-miR-6749-3p, hsa-miR-4496,
hsa-miR-5585-3p, hsa-miR-548i, hsa-miR-204-5p, hsa-miR-7156-3p, hsa-miR-1273h-5p, hsa-miR-4644, hsa-miR-660-3p, hsa-miR-508-5p, hsa-miR-372-5p, hsa-miR-3140-5p, hsa-miR-4672, hsa-miR-371b-5p, hsa-miR-4716-5p, hsa-miR-1911-3p, hsa-miR-3665, hsa-miR-4743-3p, hsa-miR-3145-5p, hsa-miR-4748, hsa-miR-30a-3p, hsa-miR-4494, hsa-miR-4635, hsa-miR-8079, hsa-miR-6873-3p, hsa-miR-375-3p, hsa-miR-4779,
hsa-miR-5692b, hsa-miR-143-5p, hsa-miR-548t-3p, hsa-miR-3689d, hsa-miR-6826-3p, hsa-let-7d-5p, hsa-miR-6868-3p, hsa-miR-378d, hsa-miR-3182, hsa-miR-551b-5p, hsa-miR-9500, hsa-miR-6849-3p, hsa-miR-4685-3p, hsa-miR-6515-3p, hsa-miR-8084, hsa-miR-4768-3p, hsa-miR-362-3p, hsa-miR-6821-3p, hsa-miR-329-5p, hsa-miR-223-3p, hsa-miR-329-3p, hsa-miR-6848-3p, hsa-miR-4768-5p, hsa-miR-4531, hsa-miR-3689a-3p,
hsa-miR-1248, hsa-miR-764, hsa-miR-371a-5p, hsa-miR-6780a-5p, hsa-miR-4452, hsa-miR-4649-3p, hsa-miR-548s, hsa-miR-4665-3p, hsa-miR-2114-3p, hsa-miR-205-5p, hsa-miR-30c-1-3p, hsa-miR-1237-3p, hsa-miR-5192, hsa-miR-548ad-5p, hsa-miR-497-3p, hsa-miR-185-5p, hsa-miR-6499-3p, hsa-miR-6134, hsa-miR-4638-5p, hsa-miR-6887-3p, hsa-miR-4778-3p, hsa-miR-7113-3p, hsa-miR-1301-5p, hsa-miR-539-5p, hsa-miR-3187-3p,
hsa-miR-4261, hsa-miR-6867-3p, hsa-miR-26b-5p, hsa-miR-369-3p, hsa-miR-524-5p, hsa-miR-4747-5p, hsa-miR-92b-5p, hsa-miR-6131, hsa-miR-1323, hsa-miR-4306, hsa-miR-4433a-3p, hsa-miR-6883-3p, hsa-miR-499b-5p, hsa-miR-3689c, hsa-miR-483-5p, hsa-miR-5703, hsa-miR-559, hsa-miR-211-5p, hsa-miR-1226-3p, hsa-miR-95-5p, hsa-miR-6895-3p, hsa-miR-6788-5p, hsa-miR-4258, hsa-miR-6891-5p, hsa-miR-6809-3p,
hsa-miR-6734-3p, hsa-miR-640, hsa-miR-4708-5p, hsa-miR-378h, hsa-miR-129-5p, hsa-miR-26b-3p, hsa-miR-466, hsa-miR-192-5p, hsa-miR-6731-5p, hsa-miR-335-5p, hsa-miR-548ay-5p, hsa-miR-203b-3p, hsa-miR-548ak, hsa-miR-6884-5p, hsa-miR-548o-3p, hsa-miR-653-3p, hsa-miR-4786-3p, hsa-miR-4723-3p, hsa-miR-4722-5p, hsa-miR-4287, hsa-miR-548c-5p, hsa-miR-6790-3p, hsa-miR-580-5p, hsa-miR-200b-3p, hsa-miR-4529-5p,
hsa-miR-205-3p, hsa-miR-873-5p, hsa-miR-193a-3p, hsa-miR-4478, hsa-miR-620, hsa-miR-6833-3p, hsa-miR-5692c, hsa-miR-1245a, hsa-miR-7107-5p, hsa-miR-4756-3p, hsa-miR-6894-3p, hsa-miR-548ar-5p, hsa-miR-548am-5p, hsa-miR-6817-3p, hsa-miR-7106-5p, hsa-miR-510-5p, hsa-miR-6741-3p, hsa-miR-3941, hsa-miR-6766-3p, hsa-miR-10a-5p, hsa-miR-5698, hsa-miR-7109-3p, hsa-miR-8055, hsa-miR-642a-5p, hsa-miR-3183,
hsa-miR-548y, hsa-miR-3914, hsa-miR-548b-5p, hsa-miR-6740-3p, hsa-miR-588, hsa-miR-3613-3p, hsa-miR-4435, hsa-miR-6841-3p, hsa-miR-4254, hsa-miR-665, hsa-miR-483-3p, hsa-miR-378a-5p, hsa-miR-5586-3p, hsa-miR-484, hsa-miR-6795-3p, hsa-miR-892c-5p, hsa-miR-1827, hsa-miR-1915-5p, hsa-miR-599, hsa-miR-378f, hsa-miR-548as-5p, hsa-miR-548ab, hsa-miR-3689b-3p, hsa-miR-6504-3p, hsa-miR-6843-3p,
hsa-miR-603, hsa-miR-26a-2-3p, hsa-miR-548a-5p, hsa-miR-181b-5p, hsa-miR-548ap-3p, hsa-miR-4697-3p, hsa-miR-6763-5p, hsa-miR-6807-5p, hsa-miR-3150a-3p, hsa-miR-3928-3p, hsa-miR-6892-3p, hsa-miR-548l, hsa-miR-5197-5p, hsa-miR-3662, hsa-miR-30b-3p, hsa-miR-887-5p, hsa-miR-4755-3p, hsa-miR-3190-5p, hsa-miR-3929, hsa-miR-3664-3p, hsa-miR-7160-5p, hsa-miR-124-3p, hsa-miR-224-5p, hsa-miR-548aq-5p, hsa-miR-3120-5p,
hsa-miR-6516-3p, hsa-miR-3682-3p, hsa-miR-623, hsa-miR-193b-5p, hsa-miR-6777-5p, hsa-miR-5193, hsa-miR-526b-5p, hsa-miR-6500-3p, hsa-miR-449b-3p, hsa-miR-584-3p, hsa-miR-2276-5p, hsa-miR-378i, hsa-miR-1286, hsa-miR-216b-3p, hsa-miR-3680-5p, hsa-miR-4474-5p, hsa-miR-8485, hsa-miR-3663-5p, hsa-miR-4277, hsa-miR-6509-5p, hsa-miR-1206, hsa-miR-520d-5p, hsa-miR-939-5p, hsa-miR-378c, hsa-miR-1298-5p,
hsa-miR-935, hsa-miR-3173-3p, hsa-miR-6832-5p, hsa-miR-548bb-5p, hsa-miR-1304-3p, hsa-miR-616-5p, hsa-miR-6758-3p, hsa-miR-1272, hsa-miR-6502-5p, hsa-miR-122-5p, hsa-miR-197-3p, hsa-miR-940, hsa-miR-378b, hsa-miR-548av-5p, hsa-miR-4764-5p, hsa-miR-4491, hsa-miR-4683, hsa-miR-4516, hsa-miR-2117, hsa-miR-30c-2-3p, hsa-miR-627-3p, hsa-miR-200c-3p, hsa-miR-1307-3p, hsa-miR-4701-5p, hsa-miR-548o-5p,
hsa-miR-500b-3p, hsa-miR-548w, hsa-miR-1229-3p, hsa-miR-6769b-3p, hsa-miR-34b-3p, hsa-miR-3135b, hsa-miR-193b-3p, hsa-miR-4789-5p, hsa-miR-1303, hsa-miR-3605-5p, hsa-miR-454-5p, hsa-miR-766-5p, hsa-miR-3163, hsa-miR-1343-5p, hsa-miR-548d-5p, hsa-miR-6888-3p, hsa-miR-7-5p, hsa-miR-1234-3p, hsa-miR-7158-3p, hsa-miR-374a-5p, hsa-miR-485-5p, hsa-miR-26a-1-3p, hsa-miR-429, hsa-miR-3161, hsa-miR-2278,
hsa-miR-422a, hsa-miR-7153-3p, hsa-miR-1287-5p, hsa-miR-504-3p, hsa-miR-502-5p, hsa-miR-548c-3p, hsa-miR-4252, hsa-miR-3938, hsa-miR-6851-5p, hsa-miR-512-5p, hsa-miR-7847-3p, hsa-miR-6825-5p, hsa-miR-7151-3p, hsa-miR-6731-3p, hsa-miR-4652-3p, hsa-miR-4695-3p, hsa-miR-6832-3p, hsa-miR-552-3p, hsa-miR-491-5p

microRNA set: AMPA glutamate receptor complex (GO:0032281)
